# PMC5884424-NIHMS74384-supplement-Supplementary Table 9.Xlsx-Deg CMP Vs MPP up-Unnamed 0

Organism: Homo sapiens
Source: Enrichr library Rummagene signatures
Set type: gene sets mined from supplementary tables of open-access papers
Resource: https://rummagene.com/

Labelled up (38):
- MS4A2 (membrane spanning 4-domains A2)
- TPSAB1 (tryptase alpha/beta 1)
- CDK1 (cyclin dependent kinase 1)
- CANX (calnexin)
- KEL (Kell metallo-endopeptidase (Kell blood group))
- RAD51AP1 (RAD51 associated protein 1)
- TCF19 (transcription factor 19)
- MPO (myeloperoxidase)
- CACYBP (calcyclin binding protein)
- SMYD2 (SET and MYND domain containing 2)
- XPO1 (exportin 1)
- MCM10 (minichromosome maintenance 10 replication initiation factor)
- TPSB2 (tryptase beta 2)
- PCLAF (PCNA clamp associated factor)
- RRP9 (ribosomal RNA processing 9, U3 small nucleolar RNA binding protein)
- STIP1 (stress induced phosphoprotein 1)
- UBE2C (ubiquitin conjugating enzyme E2 C)
- CDC6 (cell division cycle 6)
- EIF3A (eukaryotic translation initiation factor 3 subunit A)
- BCL2 (BCL2 apoptosis regulator)
- UHRF1 (ubiquitin like with PHD and ring finger domains 1)
- HMGB2 (high mobility group box 2)
- STX18 (syntaxin 18)
- NUP155 (nucleoporin 155)
- AMHR2 (anti-Mullerian hormone receptor type 2)
- BAK1 (BCL2 antagonist/killer 1)
- MS4A3 (membrane spanning 4-domains A3)
- FBXO45 (F-box protein 45)
- ASPM (assembly factor for spindle microtubules)
- HSPA5 (heat shock protein family A (Hsp70) member 5)
- TSSC4 (tumor suppressing subtransferable candidate 4)
- TEX261 (testis expressed 261)
- KIF15 (kinesin family member 15)
- POLE2 (DNA polymerase epsilon 2, accessory subunit)
- HDC (histidine decarboxylase)
- GNG2 (G protein subunit gamma 2)
- TYROBP (transmembrane immune signaling adaptor TYROBP)
- MCM4 (minichromosome maintenance complex component 4)

Study: PMC5884424
